Organism: Mus musculus
Source: miEAA, GO Annotations indirect mature

microRNAs (1):
- mmu-miR-340-5p

microRNA set: cardiac neuron differentiation (GO:0060945)
